Disease: hyperimmunoglobulinemia D periodic fever syndrome
Species: Homo sapiens
Database: Alliance of Genome Resources disease annotations
Description: A hyperimmunoglobulin syndrome that is characterized as periodic fever from early infancy accompanied by elevated serum C-reactive protein and that has material basis in homozygous or compound heterozygous mutation in the gene encoding mevalonate kinase (MVK) on chromosome 12q24.
Identifier: DOID:0081450
Synonyms: hyper IgD syndrome; hyper IgD syndromes; HYPERIMMUNOGLOBULIN D WITH PERIODIC FEVER; hyperimmunoglobulinemia D; hyperimmunoglobulinemia D and periodic fever syndrome; periodic fever, Dutch type
Parent terms: is a hyperimmunoglobulin syndrome
Evidence codes: IAGP association of genotype and phenotype; IEA electronic annotation

Associated genes (1):
- MVK (mevalonate kinase): implicated via orthology, IEA based on Mvk (Mmu) | implicated, IAGP
